Organism: Homo sapiens
Source: Harmonizome dataset PFOCR Pathway Figure Associations 2023
Set type: pathway

Genes (12):
ASB5, BMAL2, GPR21, ITGAD, MAX, MYOG, PROCA1, PSME4, SRF, SURF2, TRPS1, WDR20

Set: PMC3251560__F9
Class IA PI3Kinase Regulatory Subunit, p85A, Mediates Mast Cell Development through Regulation of Growth and Survival Related Genes (Pathway Figure Optical Character Recognition, )
Study: PMC3251560
Link: https://pfocr.wikipathways.org/figures/PMC3251560__F9.html
